# JUN

Organism: Homo sapiens
Source: Harmonizome dataset JASPAR Predicted Human Transcription Factor Targets 2025
Set type: transcription factor
Association: target gene-transcription factor associations predicted using known transcription factor binding site motifs
Measurement: association by computational motif search

jun proto-oncogene. This gene is the putative transforming gene of avian sarcoma virus 17. It encodes a protein which is highly similar to the viral protein, and which interacts directly with specific target DNA sequences to regulate gene expression. This gene is intronless and is mapped to 1p32-p31, a chromosomal region involved in both translocations and deletions in human malignancies. [provided by RefSeq, Jul 2008] (NCBI Entrez Gene Database, 3725)

Genes (2069):
H4C15, SLC39A13-AS1, NT5C1B-RDH14, H3C7, H2AC11, AKAP17A, PCDHA1, CHGA, RFPL4AL1, PTGFR, ZC2HC1A, RBM3, ARSH, TMEM247, GYPE, CLEC2D, SMR3B, RNF7, KRTAP4-5, RFPL4A, KRTAP5-11, CLCA4, PCDHA7, MUC21, IFI16,
ZNF547, ASB15, OPN1MW3, BPY2B, BPY2, TUSC3, CLDN14, TRMT9B, RNF133, MX1, UGT2B28, ERP27, ZNF24, SMCO3, OR2M7, SSU72L2, AREG, OR4C12, ADGRL3, MIURF, TRIM49D2, VXN, WDR13, TAF11L14, RGS18,
TAS2R31, STATH, GLT6D1, COL28A1, CCR8, ICOS, UMPS, AMPD2, TAS2R8, MYO1B, KCNF1, MYH15, KLB, PLAC8L1, GET1, ITGB5, TBCA, OR10G2, ACD, CDH19, ZBED1, DHRSX, CD200R1L, H2BC4, OR11H4,
PPEF2, CD163, ABCC2, STARD5, SPATA31H1, CYLC2, IGF1, PDCD1LG2, HFE, OR7G3, TTYH1, MARVELD1, IL22RA2, OARD1, PPAN-P2RY11, CCL8, FHL5, TRPM8, MMP13, LRRC8C-DT, GPR42, NIPSNAP3A, OR13C2, ADNP2, EMC10,
PRRG4, STX12, OR2T5, BBOX1, LELP1, CGB2, OR10AD1, OR4K5, SPATA16, TTBK1, BPNT1, OR2A7, OR2T7, CLEC1B, PMPCB, PCDHA6, TMEM17, C4BPA, NHLH2, ECM2, FGB, TAS2R16, OR11H7, STAP1, ITGA10,
CAPN11, NEO1, CD69, ANKRD20A1, PLG, GARIN2, VTA1, NPRL2, POLR1B, TAS2R19, GPAM, ATF4, SLC9A4, OR52B2, KRT33B, SSU72L1, SSU72L4, MCM10, TRHDE, SOSTDC1, OR1M1, RGPD1, TMPRSS15, CCDC54, REXO2,
SCYGR3, PCDHB2, AOC2, SELENOP, KIR2DL4, MKS1, XAGE1A, DEFB134, EIF3I, OR10J5, API5, SSBP1, OR52E5, PCDHA3, SLCO1B1, ARSF, OR4A5, PATE2, PRPS1L1, OR4E2, CDRT4, TBATA, BBC3, ASCL3, FBF1,
CCN4, SEPTIN2, FAM186A, ACOT4, CASP12, KLC3, EQTN, CFAP144, VASP, HMOX2, FAM81B, EXOSC8, GSTA2, DNAH8, ZNF33B, DEFB125, HRH4, MUC7, LRRC53, TRIM29, PDK2, CNOT6, MMP8, OR52N5, TRIM59,
PLPPR4, GCSAML, PCDHA13, VCF1, MALRD1, KCNMB3, DLC1, KLRF1, TMPRSS11B, KLK2, TXNDC8, STK4, OR56B1, COLQ, FUT3, OR51E2, OR51C1, GZMB, OR5L1, FBN2, EGFL6, OR1D5, TMPRSS4, OR1A1, PRR20E,
KRTAP5-10, MTMR1, MPZ, ASCC1, SCIMP, AGXT2, LYG1, SLC11A1, HRNR, UBAP2L, GPR88, HYAL4, ST6GALNAC5, PLS3, ZNF233, PPP4R3C, SPINT4, SULT4A1, MAGEB5, MYZAP, ACTBL2, LPAR6, SPATA2, ZNF713, PPP2R3B,
TREM1, KRTAP2-3, OR56A5, RNF148, MAGEB6B, PFKFB2, IQCF5, ZC2HC1B, ZNF185, TIPRL, SEC24C, HBS1L, OR2C3, TTC39C, CT83, STMN4, GPR85, OR13C5, HEPHL1, KCTD18, CFTR, GARIN1B, RASL10B, KRTAP4-2, AKAP12,
SLC9A1, HECA, TAS2R38, TAS2R50, SMIM29, GARIN5A, CTAGE8, PRR5L, CEACAM18, TLK1, PCDHA5, PLVAP, OR8I2, OR5W2, DTNA, TMPRSS11E, GSTA1, BSND, PPIAL4G, PPIAL4H, CYP2A13, KRT32, KNL1, MRPL55, ATF7IP2,
TBC1D25, CDH15, PALM3, CLEC4M, GJD4, SPACA7, C3AR1, KCTD4, CETP, CCL3L3, TRIM22, CAPZA3, PLCZ1, LRRC74A, ANGEL1, VIT, TNFSF13B, COL4A2, BEST1, PTRH2, RPA3, ALG9, OCIAD1, CCT8L2, CSRNP3,
KRTAP21-1, POMGNT1, TSLP, SOFU1, SQOR, ATP1A4, DEFB128, FETUB, TMEM67, RAD17, NMBR, SERPINB11, WFDC3, DNTTIP1, SYNGR1, COPS5, OR4D2, ARG2, IL21R, TUNAR, MOGAT3, DKK2, HINT3, CPA5, SLC25A52,
AMOTL1, EYA1, CNOT10, LRRC19, OR5B17, TYRO3, OR5B21, TIAM2, SNPH, PMEL, TOM1L1, RTL1, IL32, TAF11L7, SEC61A1, KRTAP22-2, PRSS23, DCAF15, SPTBN5, BCCIP, SOX4, EDA, OR9Q1, CDC42EP1, CAMSAP2,
NXPE2, OR5D14, EIF5AL1, NFILZ, SLC5A9, RETN, DEFB103A, KCNJ15, OR5D13, ZNF587, EHBP1, LGALS16, CTTN, TSHB, CFAP77, LRTM3, GYPB, SPINK5, ATP10B, CHEK2, ISLR, OR2AK2, CDC14C, FCMR, ZNF17,
PCDHA8, COPS7A, TRIM58, PPIAL4E, DEPDC5, USP43, ETDC, CD200, CSF2RA, CFAP107, LRRC72, KRTAP22-1, PCDHB15, SDC2, KIR3DL3, POLG2, STEEP1, GIT2, RBM14-RBM4, DOK1, PHC1, GALP, AKAP4, CELF3, DDX42,
ADAMDEC1, SCHIP1, FDXACB1, KRTAP2-2, PURB, POC1B-GALNT4, TAS2R43, OR2T35, ATXN7L3B, INSIG1, MC2R, LMOD2, MIDEAS, SPATA19, NPRL3, XIRP2, MTMR9, OR2T1, C1QB, OR5AN1, RAB33B, LIPJ, CRIPTO3, PNLIPRP1, DEFA3,
NUP35, OR4C5, FGG, ARIH2, CEP350, ARHGEF10L, ANXA8L1, KRTAP21-2, FAM24A, OR51A4, CCDC47, IL15, ZNF112, DEFA1B, DEFA1, UGT2B11, WDPCP, SFTPB, NPNT, ATAD5, NOL12, APEX1, OR10V1, OR2J1, AGAP2,
GNE, ADCK5, OR10G7, ST18, NOL4, TMLHE, CDY1, CDY2A, H2AP, DRD3, IFIT1B, TFEC, DNAJC12, CWC27, MCCC1, SSU72L5, GSTO2, HEMGN, SLC10A2, ADRA1B, ZNF229, UBXN10, RBBP6, ZNF34, ZNF136,
SLC51B, ETNK1, TPSB2, OR52N1, CSNK1G2, PDZD9, RBM33-DT, CEP85L, PLIN2, CCDC91, KRT84, HSD17B13, NCKAP1L, ZPLD1, FCRLA, GORASP2, PFKM, IFNA16, PROCR, RFPL4B, GMEB1, SPSB2, OR8B3, SLC38A3, SLC25A15,
DEFB112, PLPPR2, PCDHB8, YIPF6, OR5T1, CYP8B1, GFRA1, PRL, GPX2, TJAP1, DACT1, SARAF, ALG10B, SNORC, CSP2, TG, OLR1, PTGES3L-AARSD1, PTGES3L, RUNDC1, TRIM64C, SPAG4, CCR3, OR10G9, OR6T1,
DVL3, ADGRD1, GOLGA6L25, SPDYE18, HECTD2, AHI1, CYP7A1, SLC35A3, DDX18, PRPF38B, CELA2B, PPP1R37, SPINK14, NYAP2, SPMIP2, TAS2R46, MED30, INTS8, ZNF660, SIGLEC16, NLGN4Y, ETV2, ZNF581, ZNF580, LMNB1,
AGAP6, PLGLB2, GBP7, GAPDHS, CHPT1, VGLL1, LRRC37A3, GPHB5, ISY1-RAB43, IL6, PLEKHM2, UGT1A8, CXCL8, IFNA7, GPR3, ERBIN, NFKBIZ, CLCA1, FAM110A, CXCL10, ZNF512, PPP1CB, NEK9, PAQR3, TAS1R2,
MTMR2, PCDHB13, POLR1E, JCAD, NOBOX, OR51A2, CCDC141, ATG10, NLRP4, ZNF22, INSIG2, OR6K3, DYTN, PNN, MBOAT4, SKA3, MRPL57, OR9Q2, FTSJ3, SIRT4, ANO2, COQ8B, PIK3CG, PRAMEF26, LDHD,
ULBP2, IKBKB, THAP3, DEFA4, TEX36, WNT16, CPLX4, TCP11L2, KIFAP3, ZNF160, IFNA2, DCLRE1B, CDX1, OR5AL1, OR2T4, DEFB114, GLRB, RAD23A, ACSM2B, TAF5, PRDX4, CCNY, OR1J1, GPR82, GPHRA,
TMEM100, TSPAN32, ARL13A, TRMU, WDR70, CYP2A6, FDPS, BZW1, KIAA0232, IFI44L, KRTAP1-5, IQCJ, GRAMD2B, FCAR, PTPRU, DHRS9, CHST11, FBXO34, ZNF354C, CDK10, DSG2, PRR13, NDUFA2, PLXNA1, TAAR6,
TCEAL6, FRS2, TTC24, MLST8, SNUPN, TMEM244, SEPSECS, HSFX4, IL38, GRHL3, SLC26A7, ANKRD37, OR4C46, PDPR, AP1AR, PLEKHO2, PPP1R15A, CSNK2A2IP, PRIM2, GNA15, PMCH, IFI44, BRIP1, CCDC172, ARMCX1,
NAPSA, MAP1LC3C, OR4N4, VN1R5, OR2T27, EFCAB13, DUSP12, SPMIP11, MRPL47, NDUFB5, OPN5, TCF21, MGST1, SPANXA2, ABHD12B, CD163L1, TTLL10, SMIM26, GPR32, MC4R, OR5P3, ADAM21, SYNJ2BP, SYNJ2BP-COX16, TCEAL2,
IL9R, CEPT1, ATP5PB, PPP1R21, RBPJ, ZNF84, WBP1L, PARP4, EI24, ADAM20, MYT1L, CHRFAM7A, OR6C6, DCAF8L2, LONP2, OR51B4, GPR148, CCDC68, OR7C2, APOL6, LGALS14, ATG4D, AMY2B, LDLR, FKBPL,
ITFG1, VAPB, OR10G6, PHEX, CHCHD2, IRAG2, TAAR9, KAT14, PRR23C, PILRA, POLR2J3, ACTR1B, DXO, OR4K14, ELOVL5, SOAT1, ADGRG3, UGGT2, KCNK18, HSFY1, SLC35D4, FAM170A, PIGA, NLRP1, MEP1B,
ORMDL3, FGF7, ALS2, LCE7A, GLYAT, KRT16, SLAMF9, FAM24B, TEX50, HJV, TLR4, SLC44A5, ZFHX3, OR51V1, RPLP0, NLRP8, CARD6, DUSP8, CDKL1, KRTAP8-1, STK38L, FAM187B, PLCXD2, GJB3, PPM1A,
CDADC1, SIRPG, UQCC2, ABCF3, ITFG2, CPE, CCDC169-SOHLH2, FSBP, CHCHD5, DNASE2B, FMO4, LTN1, TEAD1, FLRT3, TTLL7, PKN1, ZNF683, WDR64, ATP9B, NCBP1, TSTD2, CAMK2B, FAM110B, SH3YL1, C1QTNF2,
NCOR1, FAM151A, ISG15, ROPN1B, DCUN1D1, BBS7, ARGFX, IFTAP, MORC2, TMEM144, SNRNP40, CDC5L, DNAI1, RD3L, MAP4K2, CNTNAP3B, NCAPD2, SPAM1, ZNF317, OR2I1, SENP8, SPART, GRXCR1, CRYGA, TCN1,
SLC35F4, HMBOX1, GOLGA7B, NAGPA, HIPK1, KRTAP20-3, IFT56, HTN3, CACNA1F, SP8, ARRDC4, FGF12, UBA5, ATF5, SLITRK6, MT1A, DEFB110, CST9L, RAB3GAP1, DUSP16, CRISP3, OR11G2, LUZP1, IL17F, AFM,
SREBF2, PLA2G4B, MYL1, ITGA6, OR4L1, PARP2, OR4A16, TRPC1, PPT2, DDHD2, CLEC2A, SBSN, MS4A4E, TBC1D3I, OR4N2, APBB3, SLC35A4, ZNF543, MICAL3, OTUD7A, OR10G8, ADGRG7, POPDC2, GIMAP5, ARTN,
SLC16A4, SPDYA, TOMM40, GCDH, NRG1, PRC1, DEFB105B, CABP5, MKRN2OS, GJB4, ZNF735, CLSTN2, ITPRIPL1, KLLN, TMEM71, MLDHR, OR7D4, PBLD, OR10A6, GOLGA6D, GOLGA6B, NUP205, CATSPERB, GOLGA6L4, KLRC3,
OSTN, OPRM1, ATP11C, ELMO2, DGKB, GAGE10, ACVRL1, MGAM, ASB2, HNRNPCL4, IFNA6, FFAR3, COQ8A, VRK2, ESYT2, TTC1, ZSCAN26, OR10A4, MOGAT1, RNF138, SPATA7, RRN3, OR2M3, TAF11L6, TAF11L3,
BCAS2, AMDHD2, RGS7BP, FAM209B, SERPINB7, ZFP42, HAUS5, GPX8, PGAM4, EPYC, NOX3, STK32C, ZFC3H1, COPS3, WDR24, GLIPR1, TUBB2A, BCHE, ZNF268, OR6C75, CALHM1, RAB2B, HAUS2, LRRC57, OR2T6,
SHBG, EBLN2, OR14C36, KRTAP10-11, ARL4D, IGFL2, SLC19A1, H2BN1, FCGR1A, KLRC4-KLRK1, ITPKC, H1-7, BDNF, SOAT2, PRR32, DMBT1, TREML2, AADACL2, WBP2NL, GJA9, SEMG2, TGIF2LY, TGIF2LX, SPINK6, ERLIN2,
PLCL2, SLMAP, RPP14, HTD2, FAM216B, H3C13, SYNGAP1, CLSTN1, AQP12A, NPEPPS, NDUFS5, ZNF365, LRRC31, TLR8, SNRPE, ZNF383, ZNF585B, UTS2, TRIM23, NUDT21, NACA2, PPIAL4D, PABPC5, STX19, LANCL2,
EXO5, SCYGR2, PTX3, FGF1, ASDURF, TCP11X2, SLC2A11, ACTL7A, SLC5A11, ADAMTS13, ANKRD22, KLHDC8B, IL12RB2, ZC3HAV1, ITIH6, TDRD5, EID3, OR4D11, NFIA, TEX12, NDUFA5, ITGAL, TAS2R9, DNAH1, HTR3B,
ARL6, IGFN1, SEC23A, HCFC2, OR2J3, GYPC, SENP6, CCDC179, ITIH4, MEAK7, ZNF354B, SLC35F6, CENPA, SERPINA2, CLCA2, STMND1, KRT222, MRGPRX2, CST9, RBMS2, PLEKHM3, CRX, HAPLN1, POLR1H, FSTL5,
GNG10, OR6C70, DNAJC5G, OR51M1, LPO, SNRNP48, CSRP3, KDM6A, IL36B, TMEM252, CFH, EIF4H, PJA1, SLC9A7, OR13A1, CDH18, GALNT12, OR5AK2, GREM2, SLC24A5, TBC1D3G, DUT-AS1, BRAF, KRTAP4-11, LRIT2,
GFRAL, TERB2, P3H3, SLC25A41, PALLD, PCNP, TRAK1, MYOF, FEZ2, PCDHGB1, HIVEP2, DDI2, SPNS1, RGSL1, AGGF1, RNASE8, CHRNB3, SERTM1, GPR149, ZCCHC4, GLMN, INSL5, KCTD6, IGSF21, GPR141,
ZNF175, SYNPR, PDHX, LUM, LURAP1L, CKAP4, NLRP11, FKBP7, CFAP221, ZNF138, DDX60, ARHGAP26, CTSK, PACS2, AASDHPPT, CMTM8, OR2A42, PGBD4, CHRNB4, NIPSNAP3B, SMCP, CFHR4, SOCS4, BSN, CPXM2,
LCE3B, KRTAP6-1, THOC1, TBX10, IL36R, KLF9, RHEBL1, KRTAP3-1, SCPPPQ1, FEN1, ZNF367, CLIP4, OR13C9, SLAIN2, ADIRF, BBS5, FBXW10, SPINT2, EIF2S3B, INPP1, ZRANB1, MCHR1, NPVF, WASHC2A, WASHC2C,
IFNAR1, ENDOG, ST3GAL3, LCLAT1, FOXN1, TEKT5, SLF2, FAM174A, TSPY10, OR4E1, RESF1, IGFBP2, STX3, C5AR1, CLEC4E, RIMS1, CDK3, RPL26L1, DHDDS, FBXO40, PLA2G4C, CCNB1, DCDC2B, TMPRSS11F, KRTAP27-1,
PSMC1, SLC22A24, RALGAPA1, JPH2, RBL1, TFF3, DEFB103B, IDNK, POLR2M, FABP6, LIAS, RPL9, PHYH, PIGT, WWTR1, PCYOX1, ALKBH7, TNFRSF11B, NDNF, TAGLN3, GSG1, PATE3, QPCT, FTSJ1, UBE2S,
SARM1, SIDT1, ATXN3L, SLC35C1, CCIN, SLC22A10, RTL6, CTSG, EXT2, SCN8A, PCSK9, TRIM49B, TRIM49C, FGD2, MNDA, OR5AP2, PI15, TEX53, NUP42, ABCB5, KTN1, TNFRSF13B, FCRL1, OR8K3, HTR3D,
KCNJ13, TKTL2, DEFB1, TSSK2, OR5AU1, KRT20, DMXL1, CYB561D2, FMR1NB, ZNF354A, SPMIP7, OR4C3, SPATA45, PSG8, TMEM125, UBE2D1, TMIGD3, IL26, MAFF, TPK1, OSGEP, ATF3, CDPF1, SCGB1D1, TXNDC12,
BTF3L4, KRT25, MYPN, CCDC200, DDC, FABP3, MINDY1, PRUNE1, DAB2, TOE1, DEFB109B, ZNF300, OR2J2, TAS2R30, GBA3, LGMN, RIMBP2, ZSWIM8, CCT4, HGD, ZNF726, CPB1, APCS, GSTT4, AIG1,
SPDL1, ABCD3, ACTG1, SERPINB12, RBP4, SRRM5, TCF7L2, KRTAP1-1, TNFSF18, TGM5, OR4C13, BNIP3L, TSSK1B, PANX3, CD83, CNDP2, PBK, CLEC18B, MTHFD2L, UFC1, PLEKHG7, RWDD2B, ZSCAN20, MBNL2, DENND1C,
KRTAP1-4, FAM184A, TBC1D3K, SLC2A9, OR6Q1, KRTAP19-6, PCBP2, GOLGA6L9, P2RY13, POC1B, NSG1, WFDC13, CAPN8, GPR61, GDI2, PLEKHS1, RNF41, PLAAT4, C1S, PLPP7, KRTAP19-1, KIF5C, EPHX4, DNAJC6, OR52I1,
OR51S1, ABCD2, GMNC, SULT1C4, TMED6, SIAE, RXFP1, FCGR2B, HYLS1, MAGEB16, LIN28B, HAO1, CASD1, SPAAR, HOXC10, ZNF510, ASB5, NR5A2, HSD17B12, BCL2A1, ARHGAP15, SNX24, SYNPO2, KRT17, GPATCH2,
PVRIG, PCDHGA11, SLC38A1, SYNM, TAS2R5, GNB5, SLTM, FILIP1, PCDHB6, GPRC6A, APLP2, FCER1A, PFDN4, CLEC4C, ATAD3B, OR51G2, LY86, PLEK, ZC3H11B, HMGXB3, TBC1D12, OR11H6, KIR3DL1, IMPACT, THSD4,
SYT12, NEURL4, KLHDC1, NHERF4, BDKRB1, OR1R1, VSTM1, SART3, FNDC10, GPR22, SFT2D3, MAPRE3, SLC45A1, TAAR1, IFITM2, DEFB127, NAA15, UBR4, SUPV3L1, FRMD7, UGT2B4, CRISP2, ST7L, ADH7, OPALIN,
SEC14L2, WDR26, RNASE1, CACHD1, EHF, MMP12, SLC1A4, OR52R1, NOP10, CEBPZ, NDUFAF7, TARM1, USP30, MRAP2, SLFN12L, CNTF, SERPINC1, GBP2, NUTM2F, TNFAIP6, OOSP4A, GC, CDC42, SERINC3, NDRG4,
PLA2G3, CYP2C19, LAMC2, PRR23D2, MFAP4, RNASE11, TNFSF8, PIP5K1B, PAFAH2, SNX2, CRADD, ENTPD1, SLC46A1, DDX19A, UCN3, OR5M11, SLC4A2, CD300LB, FAM90A1, CD1C, SPACA4, TRIM26, HEATR6, IGSF8, SNX32,
FCRLB, ZNF514, SARDH, SERPINA9, ADIPOR2, SPEM3, NR2E3, ZBTB33, HTR3C, PLD4, DEFB129, PELI2, CAV3, TAS2R42, DNPEP, OGFOD2, THNSL2, SULT1A2, CALHM5, NRP2, HMGB4, DIDO1, PIGG, ZNF721, WDR91,
GABRQ, OR8D4, TRNT1, IL5RA, PCSK1, SLCO1B3, SLC25A26, TNNC1, OR10K1, UBQLN3, PAK4, CYP3A5, SYNDIG1L, SUV39H1, IL36RN, CEP70, LY75-CD302, CALHM4, ICE2, PDE6H, ZSCAN9, ASGR2, GPR33, PEX7, PSMD2,
HAS3, NEDD1, P2RY2, CLEC6A, TAAR5, SLC7A8, HSD3B1, USP50, CXCR5, KRTAP19-3, GPRC5D, CIPC, LRRC37A2, SPINT1, OR8D1, TRIM38, SMUG1, OR9A4, GTF2IRD2B, HOXC4, OR2C1, CEACAM16, JADE1, SERTM2, SSX4B,
NSD1, ZNF532, KLHDC7B, PDE4A, PCSK2, CRY2, TRUB1, ARID1B, OR6C65, OR6S1, ATP1B2, OR8K1, AKIRIN1, KRT75, PDIA6, CYP2D7, RFX2, SGK3, AADACL3, PVALB, CELF5, GOLGA6L22, RBM11, FASLG, BRK1,
COX15, OR51F1, GPSM3, MTG2, PCDHB1, ABCC1, GUCY1A1, CNTN2, C1QTNF9, CASC3, TECPR2, CINP, ANO7, VWA3A, ECRG4, TRIM39, KLK13, AARD, EVA1C, WDR74, LY9, ACSM1, GSTA5, KRTAP4-12, FHDC1,
CDKL4, NT5DC1, FRMD4A, SPCS1, TEF, BBS1, PM20D1, RB1CC1, OR6M1, C1QTNF5, UTP14C, SASH3, KRTAP20-2, MYO1H, LRRC69, SLC36A1, COBLL1, OR4Q2, ZDBF2, EMSY, INSL6, STK31, RPRD2, CLDN12, NPY5R,
EXO1, SH2D4B, OR51Q1, TMSB15C, OR10P1, RPS7, GRIA1, DEFB131A, ACSF3, COG3, RGS21, ABI3BP, DNAJB6, RERE, IL1RAP, HABP2, INTS7, DTL, NAA20, SIRAL2, CCND3, PPP1R42, RBM10, XPOT, AS3MT,
IGHMBP2, MRPL21, OR51B2, TANK, ACSM4, OCEL1, LIPC, PRAMEF10, HHIPL2, B4GALT5, OR6C1, MRPS17, HLA-DQA2, NTN1, PCDHGA12, LHFPL7, TTR, EYA4, OR14J1, POLR1D, SLC25A44, OR52E4, TXNDC15, KRTAP9-8, CCDC160,
BEST2, EDNRB, CMIP, FAIM, LARS1, IFNL2, CLN5, HTRA3, DDX47, TELO2, GARIN5B, RAMACL, TPRX2, DNAJC5, NR1I2, SELENOI, PRRC2C, NME9, SPZ1, CMTR2, MORC1, ARRDC2, OR4N4C, FUT5, PSMC2,
MAN2A2, OR2AP1, PP2D1, CABCOCO1, MDFIC, CP, FAM43A, GULP1, LBP, INPP5D, GRK7, DNAJC24, DCDC1, TARDBP, RBM26, STARD3NL, ZUP1, SDR42E2, SCNN1D, TMEM178A, CYP2B6, CHLSN, HEXA, CDKN1B, MAGED2,
TLR3, OR4B1, DNAJB8, UGT2A1, DOP1A, LCE1E, H3-3A, DEFB135, SGSM3, SGPL1, ANKRD36, CD8A, DHFR2, CSNK2A3, OR6C3, COL10A1, SESN3, MOCS2, CCDC198, CIBAR1, TMC1, CDK12, MYCT1, MTHFSD, TRIM69,
EHHADH, RCAN1, CRHBP, SLC15A2, ARHGAP29, FAM217A, ATPAF1, ARRDC3, CPB2, KHDC1L, OAZ3, NLRP13, OR7E24, GGACT, BCL7A, MXRA8, ATP6V0C, ARCN1, DNAH12, SLC22A2, BET1, ZNF501, PRSS58, HSD17B8, BANF2,
SLC22A7, CFC1, EFCAB6, KRTAP19-5, AKR1C4, CDO1, CPM, NAA11, OR10AC1, ANKRD42-DT, NDUFB7, RBMS3, NAXD, TCP11, OR4F15, GOLPH3, EBLN1, PPP1R10, ECI2, WFDC6, SLPI, PAX5, SLC60A2, TRPS1, SPAG11A,
RFT1, MAPK13, MMP2, PRAMEF7, VEPH1, SNRNP27, KRTAP20-4, SPATA6, H2BC12, H2AC12, FAR1, TMPRSS6, FKBP3, CRCP, CD160, LGALS12, FCGR2C, HACL2, MPP7, CSNK1E, PPP1R3A, TAS2R39, TEX14, IGBP1C, CD86,
NLRP9, MYOM1, GSTA3, HEPN1, CHRNA4, DPM1, ARL14EPL, SAXO4, SPAG5, ASB4, NUDT10, PDE6C, PRKAR2A, MAPK6, OOSP4B, REG4, SPATS1, PKIG, CSDC2, PCDHA9, NBR1, ADRA1A, PCYT1B, LTBP1, BAG3,
OR10K2, ASB16, FGFBP1, MIGA1, LRCH3, LILRA5, ANGPTL3, CC2D2B, DPH3, OXNAD1, PAGE4, MEIS1, WFDC10A, SIRT1, AACS, GJE1, CTSW, COX6B1, BLVRA, PORCN, GRID2, DMAC1, COLEC10, SERPINB2, MAP3K20,
PRPF4, CDC26, GLRA1, B9D2, FRMPD4, MRPL9, IFNA5, CLDN10, OR10A3, MFAP5, PLB1, MAGI2, CRYGC, MAGEB4, LMOD1, GIPC3, TRPC4, ZSCAN5A, PWP1, GPR171, SPANXB1, PPFIA1, PNLIPRP3, PLEKHA3, SLC4A5,
FXR1, H2BC13, DNAAF2, OR5B12, IPO5, HBE1, OR51B5, HBG2, ENAM, PEX13, TRIM15, PTOV1, F12, MRPL37, CASP1, KDM4E, OR5I1, DPP6, NLRP5, OR2T34, PRAMEF14, PRAMEF13, OR5K2, MTG1, NT5E,
STOML3, CPLX2, MAP1S, RPS12, OTUB2, XKR7, RASSF4, ABCA9, SETD4, KRTAP20-1, ROGDI, MS4A10, RNF11, PDPK1, DIPK2B, UBE2E3, IREB2, HERC6, SPDYE3, TBC1D21, BRS3, DQX1, GALNT5, PSMD9, SMOX,
MSANTD3-TMEFF1, KRABD4, HTN1, CEACAM21, L3MBTL2, NBPF1, MXD1, TMSB4Y, NR1H4, GSDMC, DCAF16, CHMP4B, UBAP2, NAPG, SMG8, RFESD, WDR49, CARD18, PCDHB5, AMT, HMX2, P4HA2, SLC5A2, CCDC66, IL11RA,
GIMAP1, GIMAP1-GIMAP5, WASHC4, KLHL5, SLC16A1, UBE2T, NCF2, CCNI2, COX16, TMEM202, SAPCD1, RBP3, ESAM, NSMCE3, ZIM3, CLDN34, SOX6, BTNL2, OR51T1, RNASE6, UNC45B, THSD1, CD207, CYP4X1, SLC11A2,
COX7B2, DDX53, SNX27, CDH11, KLK10, IL17D, PIK3C2G, RAG2, NME8, NPIPA2, MYADML2, IL6ST, PMP2, MAEA, ACKR5, TOR1B, PLPBP, TACR1, PLAC8, PCDHB7, PCNX4, TMEM45A, PLPP6, GLCE, M1AP,
DCD, ARHGEF25, KRTAP5-7, MYH8, NQO2, TNFRSF19, ASB8, CCL4, JUN, TEDDM1, ARSI, ZNF451, PI3, ALDH1B1, ZBTB21, ZC3H4, SCN3B, PDP2, CDC25C, SNCAIP, OR10H3, NRXN1, RHOJ, LSMEM1, CYLC1,
SMAD3, ZNF582, CENPS-CORT, ZBED3, RIOX2, IGFL1, CLK4, NDST4, HPCAL1, FAN1, NME1, NME1-NME2, SLC28A1, SPATA24, OR5D3, BPIFA3, CCL4L2, CEBPZOS, MFAP3L

Link: https://ncbi.nlm.nih.gov/gene/3725
